Organism: Mus musculus
Source: miEAA, GO Annotations indirect mature

microRNAs (14):
- mmu-let-7b-5p
- mmu-miR-136-5p
- mmu-miR-140-5p
- mmu-miR-146a-5p
- mmu-miR-15a-5p
- mmu-miR-17-5p
- mmu-miR-181a-5p
- mmu-miR-190a-5p
- mmu-miR-26a-5p
- mmu-miR-30e-5p
- mmu-miR-324-3p
- mmu-miR-340-5p
- mmu-miR-499-5p
- mmu-miR-9-5p

microRNA set: calcineurin complex (GO:0005955)
